Gene set: PMC8908935-aging-14-203905-s002.xlsx-GSE26712 DOWN-Gene Symbol
Species: Homo sapiens
Database: Enrichr library Rummagene signatures
Study: PMC8908935, GSE26712
Set type: gene sets mined from supplementary tables of open-access papers
Resource: https://rummagene.com/

Labelled down (230):
ISOC1, ATP10D, GPM6A, TRPC1, VPS13C, CAV2, EPS15, PEG3, TMX4, FRMD4B, GATA6, PCDH9, WNT2B, HPR, SARAF, PLPP1, NPY1R, ATP8A1, DLG5, PKD2, GNG11, FGF9, BCHE, PLCE1, GHR,
HEG1, GSAP, ATMIN, SNX7, TJP2, LGALS2, TSPYL6, HBA1, MAF, ARHGAP6, TLE4, PHACTR2, HOXC6, ME1, PSD3, TSPYL1, PRKAR2B, NR2F1, ZBTB20, GALC, S100PBP, PODXL, DPYD, NELL2, DSC3,
SULF1, GCOM1, HBB, RECK, CLK1, STK26, SNCAIP, MEF2C, FAM13B, RTN1, BICC1, CALB2, RARRES1, MYZAP, CFH, PGRMC2, ATF1, ZNF45, ADH1C, RAP2C, DCN, FRY, PREPL, EZR, DOCK4,
CAV1, CLIC5, REEP1, RSRP1, PDZD2, NT5C1B-RDH14, ARHGAP44, SLC4A4, SEL1L3, ACSL1, ANXA8L1, PTGER4, LIPA, FLRT3, N4BP2L2, MEIS2, ANXA8, AMIGO2, FGF13, PAXBP1, BNC1, NKX3-1, SLC46A3, TSPAN8, CPVL,
CPE, ARAP2, OGN, GPR137B, KAT2B, NAP1L3, MARCO, UFSP2, ITGAM, GCA, PNRC2, TPD52L1, SMARCA2, DDX17, PDGFC, BAMBI, NR2F2, ECM2, LAMB1, QKI, HNRNPD, WT1, PDE8B, PDPN, CHGB,
DCUN1D4, HBD, LXN, PNISR, PLCB1, ADAMTS3, PDGFD, IL6ST, FZD7, PRNP, CREBL2, ADH5, AQP9, GPRASP1, CSGALNACT1, CFI, KLF4, RGS4, DPYSL2, RNASE4, IGFBP6, PROCR, NOAZFP, CD209, MAP3K8,
GFPT2, ZDHHC17, ADH1A, ADAM9, CHMP5, PLIN2, HAS1, SEMA5A, PTGIS, HBA2, SCG5, PCOLCE2, GREB1, PROS1, CIRBP, BTAF1, GLS, ZFPM2, CFHR1, ANK3, RHOT1, SLC39A8, CFHR2, DSE, ALDH1A1,
SEMA3C, PRKAR1A, CAST, LAMA4, KDR, NT5C1B, UPK3B, SFRP1, ANXA3, POLR2M, TCF21, ARMCX1, SOBP, TOB1, GJA1, ADGRG6, HBE1, NSG1, SERPINB9, MET, DMD, TMEM255A, EFHC1, CHRDL1, GSDME,
DAPK1, WSB1, FEZ2, PRG4, LGALS8, MNDA, CHMP2B, AOX1, PLSCR4, HP, LUC7L3, PYHIN1, TFPI2, RBM25, ADH1B, LHX2, ABCA8, HSD17B11, TSPAN13, OLFML1, ID4, PURA, PTPRC, EFEMP1, WNT5A,
GAS1, CLDN15, SPOCK1, ATXN1, GALNT12
